NR2F2 (nuclear receptor subfamily 2 group F member 2)
Homo sapiens, ChEA3 tissue library, liver

Content: genes co-expressed with the factor in samples of this tissue

Co-expressed genes (300):
SSC5D, ADGRA2, PKNOX2, PIP4K2B, FGFR1, PCDHGB3, PHLDB1, MTCL2, ARHGEF17, NTM, GAL3ST4, PARVA, ZMIZ1, LTBP2, PCDHGC3, LZTS1, NFIX, SMAD3, MRAS, RP11-560O20.1, TSHZ3, PCDHGB1, NRP1, DDR2, PCDHGA12,
NR2F1, PCDHGA4, MLLT6, PHF12, GIT1, PEA15, FZD1, PAMR1, IKBKB, COL1A1, TBX2, ALDH3B2, RUNX1, ERBB2, KANK2, RP11-578F21.4, TIMP2, HOXB3, EMILIN1, TAGLN, RP11-483E23.2, PCDHGA5, CACNA1C, GLT8D2, MUC6,
FGF7P1, GLI2, SOCS5, PCDHGA11, NXPH1, PKD2, DOCK1, ZMAT4, FRMD4A, RP11-2G17.1, CTHRC1, EPB41L2, ANKRD30A, ZNF532, ANGPTL2, FMN1, PALLD, LASP1, EPHB2, RBMS2, PCDHGC5, FZD6, CDK12, NALF1, PCGF2,
ZNF469, PXDN, NALCN, TMEM130, PCDHGB7, UACA, SVIL, EDIL3, EVC, NES, BMPR2, FRMD6, PCDHGB5, SYNC, PCDHGA7, APP, BLTP2, ZBTB4, CLIP3, EFEMP2, RP11-184J23.2, RAI14, COL12A1, BDKRB2, FGF5,
FBXL20, SH3PXD2A, MED1, TMEM63C, HOXB5, TFAP2A, NRK, LRRC17, MDGA1, SSH2, FAP, SEPTIN11, CPLANE1, PCDH18, ARHGEF10, MAMDC2, ARNT2, TUBA1A, CYBRD1, ALDH1L2, GRIK1, OR52X1P, LOXL1, GOLGA8F, MYL9,
PIP5K1C, SUSD2, GAS6, TCEAL7, SYT11, RGMB, BDKRB1, LOXL2, PIANP, CFAP53P1, AFAP1, TPO, RP11-686D22.7, PRICKLE1, NRP2, MTCYBP28, KIRREL1, PCDHGC4, ITPRIPL2, ENG, CALD1, RPS6KA2, SVEP1, ADAMTSL1, DLGAP4,
PAPPA, F2R, CYP4Z2P, PCGF3, GPR179, SYDE1, TRBV5-8, PDZD2, MAP4, LAYN, ARMC9, SKI, RSKR, TPM2, SEPHS1P1, ARMCX2, ADAMTS12, MAP3K12, MXRA7, NAV1, COL16A1, FSTL1, SIX1, PRKCA, LPAR1,
NUFIP2, GDF5, PCDHGA9, C14orf132, CACNA2D1, KCND2, ANTXR1, DZIP1, DSEL, VIM, COL8A1, AC006449.1, AC006449.2, DNAAF9, TRHDE, ITGB5, TACC1, NEO1, MYLK, BNC2, COL6A1, TRIM62, FOXL1, SIX4, ACTA2,
SLFN5, OLFML2A, CORO2B, SMURF2, MXRA8, PROCA1, VN1R53P, NUMA1, ARHGAP22, UCHL1, SLC35E2B, CTTNBP2NL, NID2, PTPN14, CRMP1, CHN1, RBFOX2, ANO4, PCDHB18P, SH3RF3, GPR176, RAI1, HGSNAT, RP11-579D7.8, WWTR1,
JCAD, THBS2, IRAG1, LRRN4CL, F2RL2, MARVELD1, THY1, COL5A2, SARM1, TWIST2, DKK3, CAMK1G, TRIM44, FOXD1, CLIC4, SELENON, ANKRD30B, TWSG1, VASH1, C11orf87, ACTG2, CDH11, ZNF209P, MRGPRF, TPBG,
PPM1AP1, RP11-115L11.1, RP11-97N10.1, MSRB3, SIPA1L3, FARP1, SHC3, ADAMTS14, CHRM2, MYO9B, LTBP1, TTC3, MBTPS1, DNAI3, ZMAT3, RP11-64K10.1, ZEB1, TEAD2, RP11-317B17.4, ZNF609, HIP1, TENM4, FBXL7, SUFU, CAVIN1,
SUPT6H, TMOD2, SERPINH1, VEGFC, MAP1A, BDNF, TAOK1, MICAL2, C1QBPP2, FZD7, SMIM43, ABR, TMEM35A, TRIOBP, TANC2, SNTB2, DIP2C, TBX5, S1PR3, PROB1, CDH13, AEBP1, FOXF1, PTPN21, NOTCH3
